Organism: Homo sapiens
Source: miEAA, miRPathDB GO Biological process mature

microRNAs (4):
hsa-miR-100-5p, hsa-miR-22-3p, hsa-miR-34a-5p, hsa-miR-604

microRNA set: embryonic placenta morphogenesis
